Organism: Homo sapiens
Source: ChEA3 tissue library, other lower GI
Content: genes co-expressed with the factor in samples of this tissue

Co-expressed genes (300):
RP3-468K18.6, AC069282.6, OSTCP1, TRIM60P18, RP11-110I1.5, RP11-255H23.5, VN1R83P, PCNP, RP11-242D8.2, AC008746.5, NOXRED1, CTD-2623N2.3, BBS10, RP13-210D15.8, CTD-2561J22.2, RP11-397J20.1, RP11-724O16.1, CATSPERE, RP11-562I5.1, SMIM17, NXT2, FOXD4L5, RAB5A, FCF1P2, RP11-258C19.4,
LRRC39, CTD-2062F14.2, RP4-800G7.3, ZNF670, RP11-458F8.1, CALM2P2, RP11-517P14.7, RP11-611L7.2, VN1R81P, TMEM263, BMS1P16, AC008914.1, ZBTB6, RIMOC1, VPS26A, RP11-562I5.2, FAM76B, IMPG1, DCD, AC087350.1, ZNF449, PAIP1P1, ZNF878, SEPTIN14, RP11-526D8.11,
RP11-603J24.9, UBE2E1, SLC22A16, ELOCP19, RP1-7G5.5, UBE2D1, UFM1, RP11-30L15.4, RP11-326C3.16, RP11-686D22.3, ARL13A, TEX30, MTATP6P26, ZNF726, RP11-478C6.6, RANP4, RP11-585F1.6, DENR, RAD23B, CCNJ, LYSMD3, DCAF17, SPCS3, C1GALT1C1, ERVFRD-3,
BNIP3P17, CTAGE7P, ZBTB26, EIF1AX, RP11-390G14.1, MTND6P21, POLR2KP1, AC079753.4, OCLM, TTC32, MAGOH2P, PRPS1P2, CTA-246H3.11, MBLAC2, SGPP1, ACTR2, CTC-493P15.2, TRA2A, GOLGA8J, ZFP2, RP11-365F18.6, PATE2, RP11-488L18.4, TRUB1, TTC14,
SOCS4, RP11-454L9.2, PURB, YWHAZP4, MSANTD2, TRMT13, SLC68A2P, FAM199X, RFXAP, TSLIG3B, C2orf66, RNFT1, CTD-3105H18.4, CGGBP1, SNRNP48, UBE2K, RP11-1365D11.1, GTF2A1, AC011290.5, CCDC82, RP11-814E24.3, MSTN, ZNF781, ZRANB2, DPY19L2P4,
GOLT1B, CTD-2331H12.5, C18orf54, BMI1, TAS2R20, FGF8, GOLGA8CP, MT-ATP8, TRAPPC6B, SEC63, JRKL, SNRPGP14, GTF2H2C_2, MICU2, ZBTB33, BIVM, YAP1, AL592183.1, TLCD4-RWDD3, RNF146, PP2D1, FGFR1OP2, TIPRL, ETAA1, IGIP,
MTERF3, ZNF326, TMEM167B, KPNA3, RWDD4, RP3-382I10.7, RP11-382D8.3, EIF4EP1, SYNCRIP, TMX3, SAR1A, CBFB, ALG6, SPATA9, CDC42, PAX6, RPL31P52, STAM2, CHORDC1, ZNF770, AC073415.2, RP11-521C10.1, TGDS, SPDYA, VAMP4,
RP11-410L14.1, TAF13, SLC25A36, MATN3, PPP2R5E, TIGD7, DDX6, TMED10, POLI, IKZF5, B3GALNT1, RP11-463D19.2, ZNF816-ZNF321P, RP11-155G14.5, COPS2, C10orf88, PPP1CB, PRPF40A, FASTKD3, RP11-573M3.3, RBM45, NDFIP1, ORMDL1, CTD-2542C24.14, AACSP1,
BORA, MTND5P28, SPATA2P1, UBE2FP3, RUMY4, SYCP2, ATG4C, SRSF10, TRMT1L, ZNF833P, RP1-39G22.4, DSCC1, CHIC1, GMFB, IPO7, NFYB, RSL24D1P11, C5orf24, IFT80, RP3-418A9.3, BCAS2, DYNLT2, ZNF92, TAF5, FMR1,
EFCAB7, ZFP69, RP11-210N13.1, CTC-471J1.10, PPP6C, PSMD12, MSH4, ARL15, SCOC, ZNF25, UBE2Q2, UBLCP1, EIF3EP1, RRH, RP11-797H7.1, OR10AE1P, EMC2, GORAB, ARL14EP, STYX, MIS12, KCTD8, SNX16, AL138706.1, GNPDA2,
RAB6C, SYPL1, RP11-678L1.1, UBXN4, MTND5P1, ZXDB, RP11-536L3.4, CUL5, RP11-728K20.1, ERICH6B, GOPC, DIMT1, SLC66A3, RP11-586E1.1, TRAPPC13, PRPF39, TMEM167A, BNIP3P39, PIGK, SSR1, RP11-295H24.3, RANBP6, SETP17, RPE, SNRPGP15,
C2orf69, SFPQ, KLHDC1, PTGES3P2, ZNF572, PDC, ERGIC2, SCML2P2, HNRNPA3, PDE6C, CNTNAP3P1, ZFP69B, LRRC70, FAM8A1, QKI, SET, RP11-82K18.2, NAP1L5, HNRNPA3P12, TAF1A, PEX3, EPM2AIP1, PTGES3, RP11-173M1.5, LIG4

Transcription factor: ZNF354A (zinc finger protein 354A)
